Organism: Sus scrofa
Source: Gene Ontology annotations
Aspect: molecular function
Evidence codes: IEA electronic annotation

Genes annotated directly (1):
- PLCB3 (phospholipase C beta 3): enables, IEA

GO term: G-protein gamma-subunit binding
Binding to a G-protein gamma subunit.
Identifier: GO:0031682
Synonyms: G-gamma protein subunit binding
Parent terms: is a protein binding
